Organism: Bos taurus
Source: Gene Ontology annotations
Aspect: biological process
Further genes annotated only to more specific terms: 360
Evidence codes: IEA electronic annotation

Genes annotated directly (2):
- PTEN (phosphatase and tensin homolog): involved in, IEA
- HDAC6 (histone deacetylase 6): involved in, IEA

GO term: negative regulation of cellular component organization
Any process that stops, prevents, or reduces the frequency, rate or extent of a process involved in the formation, arrangement of constituent parts, or disassembly of cell structures, including the plasma membrane and any external encapsulating structures such as the cell wall and cell envelope.
Identifier: GO:0051129
Synonyms: down regulation of cell organization; down-regulation of cell organization; downregulation of cell organization
Parent terms: is a negative regulation of cellular process; is a regulation of cellular component organization
Regulates: negatively regulates cellular component organization
Child terms with annotated genes: negative regulation of organelle organization (203); negative regulation of very-low-density lipoprotein particle remodeling (4); negative regulation of protein-containing complex assembly (88); negative regulation of cell projection organization (61); negative regulation of syncytium formation by plasma membrane fusion (2); negative regulation of plasma lipoprotein oxidation (1); negative regulation of protein-containing complex disassembly (55); negative regulation of endocytosis (22); negative regulation of inclusion body assembly (6); negative regulation of cell-substrate junction organization (7); negative regulation of cell junction assembly (15); negative regulation of supramolecular fiber organization (95); negative regulation of extracellular matrix organization (10); negative regulation of adherens junction organization (1); negative regulation of t-circle formation (2); negative regulation of chromatin organization (9); negative regulation of synapse organization (7); negative regulation of barbed-end actin filament capping (1)
